# resolution of meiotic recombination intermediates

Organism: Candidozyma auris
Source: Gene Ontology annotations
Aspect: biological process
Evidence codes: IEA electronic annotation

The cleavage and rejoining of intermediates, such as Holliday junctions, formed during meiotic recombination to produce two intact molecules in which genetic material has been exchanged.

Genes annotated directly (2):
- B9J08_002521: acts upstream of or within, IEA
- B9J08_001616: acts upstream of or within, IEA

Identifier: GO:0000712
Parent terms: is a meiosis I cell cycle process; part of reciprocal meiotic recombination
